very long-chain fatty acid-CoA ligase activity
Sus scrofa, Gene Ontology annotations

Catalysis of the reaction: a very long-chain fatty acid + ATP + CoA = a very long-chain fatty acyl-CoA + AMP + diphosphate. A very long-chain fatty acid has an aliphatic tail containing more than 22 carbons.

Identifier: GO:0031957
Synonyms: very-long-chain fatty acid-CoA ligase activity; very-long-chain-fatty-acid-CoA ligase activity
Parent terms: is a fatty acid-CoA ligase activity
Aspect: molecular function
Evidence codes: IEA electronic annotation

Genes annotated directly: enables, IEA (8):
- ACSBG1 (acyl-CoA synthetase bubblegum family member 1)
- ACSF3 (acyl-CoA synthetase family member 3)
- ACSL4 (acyl-CoA synthetase long chain family member 4)
- SLC27A1 (solute carrier family 27 member 1)
- SLC27A3 (solute carrier family 27 member 3)
- SLC27A4 (solute carrier family 27 member 4)
- SLC27A5 (solute carrier family 27 member 5)
- SLC27A6 (solute carrier family 27 member 6)
